Gene set: MP:0008664 decreased interleukin-12 secretion
Species: Mus musculus
Database: Enrichr library MGI Mammalian Phenotype 2017
Set type: genes associated with a phenotype

Genes (23):
- Bcl3 (B cell leukemia/lymphoma 3)
- Ccr6 (C-C motif chemokine receptor 6)
- Clic4 (chloride intracellular channel 4)
- Flt3 (FMS-like tyrosine kinase 3)
- Gadd45b (growth arrest and DNA-damage-inducible 45 beta)
- HLA-DQB1
- Il15 (interleukin 15)
- Marchf1 (membrane associated ring-CH-type finger 1)
- Mex3c (mex3 RNA binding family member C)
- Myd88 (myeloid differentiation primary response gene 88)
- Nfkbiz (nuclear factor of kappa light polypeptide gene enhancer in B cells inhibitor, zeta)
- Peli1 (pellino 1)
- Cd36 (CD36 molecule)
- Spp1 (secreted phosphoprotein 1)
- Siglec1 (sialic acid binding Ig-like lectin 1, sialoadhesin)
- Slc15a4 (solute carrier family 15, member 4)
- Lat2 (linker for activation of T cells family, member 2)
- Tlr2 (toll-like receptor 2)
- Tlr6 (toll-like receptor 6)
- Tnfrsf9 (tumor necrosis factor receptor superfamily, member 9)
- Tnip1 (TNFAIP3 interacting protein 1)
- Trib1 (tribbles pseudokinase 1)
- Trpm2 (transient receptor potential cation channel, subfamily M, member 2)
